Organism: Pseudomonas aeruginosa PAO1
Source: Gene Ontology annotations
Aspect: molecular function
Evidence codes: IBA biological aspect of ancestor; IEA electronic annotation

Genes annotated directly (2):
- PA5299 (hypothetical protein): enables, IEA
- PA5445 (coenzyme A transferase): enables, IEA; IBA

GO term: acetate CoA-transferase activity
Catalysis of the reaction: an acyl-CoA + acetate = a carboxylate + acetyl-CoA.
Identifier: GO:0008775
Parent terms: is a CoA-transferase activity
